GO term: chromo shadow domain binding
Species: Mus musculus
Database: Gene Ontology annotations
Description: Binding to a chromo shadow domain, a protein domain that is distantly related, and found in association with, the chromo domain.
Identifier: GO:0070087
Synonyms: chromoshadow domain binding
Parent terms: is a protein domain specific binding
Aspect: molecular function
Evidence codes: IEA electronic annotation; ISO sequence orthology

Genes annotated directly (2):
- Csprs (component of Sp100-rs): enables, ISO
- Sp100 (nuclear antigen Sp100): enables, ISO

Genes annotated directly: enables, IEA; ISO (5):
Atrx, Chaf1a, Lbr, Nipbl, Trim28
